Organism: Homo sapiens
Source: GTRD 20.06
Method: at least one ChIP-seq meta-cluster of the factor in the promoter, -1000 to +100 bp from the transcription start site

Bound genes (153):
AL354984.2, AC013509.1, ADCY9, ATP13A1, RNU6-494P, RNU6-369P, LIMA1, SUN1, KDM2B, VEZT, GP6, ELF1, CREB1, POPDC3, VPS51P1, PRKAG2-AS2, CUL3, UBE2C, ZBTB20-AS5, SLC19A3, MCC, LINC00689, RPS4XP14, AC108136.1, ENSG00000226522,
DPYD-AS2, FCRLA, NELL1, LOC401703, AFP, RMND5A, LINC01870, AL132712.1, EEF1A1P25, ENSG00000230630, LIMCH1, ENSG00000270969, TUBA3FP, MDS2, STRC, PIPOX, AL049812.2, DLG5, ENSG00000228082, NT5C2, AL135787.1, RN7SL738P, RNU6-554P, RNU6-565P, STATH,
LINC01730, RN7SL89P, AC084876.1, ENSG00000254811, COLQ, ENSG00000228477, RPSAP52, AC023906.3, ANKRD13A, ASPA, TMPRSS7, CEP350, DNAJB4, SYTL2, RPL23P8, LOC101929470, KIAA0319, NOSIP, KATNIP, AC103591.3, AGO2, HMGA2, ZEB2, KANK4, RNU6-922P,
ENSG00000224260, PDE4D, KCNH7-AS1, LINC02139, ENSG00000267737, DMRTA2, SDC3, ANTXR2, ALOX15, WSCD1, MIR199A2, ENSG00000174495, AC023034.2, FAP, SUCNR1, Y_RNA, RAD51B, AC006581.1, BAALC, LOC102723834, TRIDDENT, PCARE, TTC23, COL25A1, RNU6-353P,
STX18, RPL7AP26, ENSG00000231369, ARPP21, SLC7A7, ENSG00000215002, LINC01111, FENDRR, TLE6, LOC105371574, MALSU1, AC009063.3, SH3GLB1, AC084781.1, ENSG00000253688, SAMD13, CTBP2, AC005736.2, POMT2, JMJD1C, WARS1, ZNF521, LINC01625, ENSG00000256742, AC062015.1,
LOC124908058, MUSTN1, DNAH5, ERICH1, LAMC1, ABAT, STOX2, P2RX6, MEOX1, WWTR1, CSDE1, POR, AL356133.2, DHX30, ANKS6, WDR7, ENSG00000260795, ZNF385D-AS2, AC131934.1, LINC01082, PM20D2, MAP3K7, ARID5B, AC096736.1, ASS1,
LOC124902847, SULF1, ENSG00000241143

Factor: PRDM5 (PR/SET domain 5)
